GWAS Catalog 2025
Organism: Homo sapiens
Source: Enrichr
Each entry lists genes mapped to variants associated with a trait.

## ADVERSE RESPONSE TO CHEMOTHERAPY (NEUTROPENIA/LEUCOPENIA) (ALL PLATINUM-BASED DRUGS)
Genes: TRA, LRIG1, ZNF536, FOXI1, ALPL

## POSITIVE URGENCY
Genes: ERBB4, CPS1, PIP4K2A, SPAG6, CTTNBP2, TMEM132D, LSM8, KIRREL3

## MAXIMUM STENOSIS
Genes: BMPR1B, SLC22A5, KCND2, TFAP2C, UNC5C, IRF1

## AMBIDEXTROUSNESS
Genes: ANKIB1, PRPF3, TUBA1B, VRK2, PTEN

## CHILDHOOD ONSET T2D
Genes: SLC16A11, CDC123, IGF2BP2, TCF7L2, MC4R, KCNQ1, PHF2

## FISH CONSUMPTION
Genes: ALDH2, NAA25, BRAP, HECTD4, ACAD10, CCDC197

## ADDISONS DISEASE
Genes: SH2B3, LPP, BACH2, SIGLEC5, HLA-DQB1, CTLA4, UBASH3A, AIRE

## HYPERTHYROIDISM
Genes: CAPZB, FOXE1, VEGFA, PDE10A, TG, SOX9, PDE8B, PRDM11

## BETA-2 MICROGLUBULIN PLASMA LEVELS
Genes: SH2B3, HLA-A, MICA, HLA-B, HLA-C, ATXN2, TRIM31

## PALLIDUM VOLUME
Genes: HAL, ARSG, DLG2, SYTL2, HS3ST4

## AMYGDALA VOLUME
Genes: MTRF1L, TMTC2, PDE4D, MOV10L1, ADGRD1

## THALAMUS VOLUME
Genes: RFX7, PLEKHA5, RPEL1, SNTB1, DPP6, FOXO3, N4BP2L1, OAS2

## OSTEOARTHROSIS (TIME TO EVENT)
Genes: MAPT, KANSL1, LRRC37A, RP1L1, RFLNA

## POSSIBLE NEUROPATHIC PAIN IN POST TOTAL JOINT REPLACEMENT SURGERY FOR OSTEOARTHRITIS
Genes: PRKCA, TENM2, MAT2B, GPD2, FOXL1

## DERMATOMYOSITIS
Genes: HLA-DPB1, HLA-DMB, CPN1, PIP, PLCL1

## RENAL SINUS FAT
Genes: TJP2, TIAM1, GPC6, FCRL5, GLT1D1, CHD1, TMEM244, ARHGAP20

## RESISTIN LEVELS
Genes: FYB2, CRYZ, RETN, NDST4, TYW3

## HAIR MORPHOLOGY
Genes: TSHR, LCE5A, NAF1, WNT10A, FRAS1, TCHH, THADA, EGF

## GLYCEMIC TRAITS
Genes: OAS1, GCK, HECTD4, MTNR1B, MYL2, CDKAL1

## NEPHROLITHIASIS
Genes: F12, AQP1, SLC34A1, PFN3, MINDY4, INMT, RGS14, DGKH

## CHEMERIN LEVELS
Genes: EDIL3, GRM8, PI16, PTCH1, TRHDE, RARRES2, OR10J1

## INSULIN DISPOSITION INDEX
Genes: HHEX, ABO, MTNR1B, TMCC3, CDKAL1

## FEELING LONELY
Genes: ERBB4, KPNA2, TCF4, NMUR2, DDB2, FAM120AOS

## PUTAMEN VOLUME
Genes: DCC, HELZ, DSCAML1, RTN1, DLG2, ASCC3, SLC2A13, BCL2L1

## SUCROSE LIKING
Genes: SERPINA1, SYNDIG1, RELN, ORC5, WSCD1

## BETA THALASSEMIA/HEMOGLOBIN E DISEASE
Genes: BCL11A, MYB, HBG2, HBE1, HBD, HBG1, HBS1L

## INFERIOR PARIETAL CORTEX VOLUME
Genes: DENND2B, TBC1D15, GREB1, PRICKLE1, SHTN1, OR51I2

## ASTHMA (BRONCHODILATOR RESPONSE)
Genes: IL2RA, PRKCQ, SPATS2L, KLF6, IL15RA, COL22A1

## NEONATAL LUPUS
Genes: LTB, TMTC2, ERG, AIF1, AKR1E2, NFKBIL1, TNF, LTA

## ANXIETY IN MDD
Genes: DSCAM, CREB5, IL20RB, DMD, AGPAT4

## MALE FERTILITY
Genes: TUSC1, OR10G7, PCDH9, MACROD2, PCSK5, NTM

## EAR MORPHOLOGY
Genes: SP5, LRBA, EDAR, ADGRG6, FOXL2, TBX15, MRPS22

## NON-HDL LEVELS
Genes: PLXDC2, INTS10, CELSR2, APOB, SUGP1, LPL, GLIS3, KANK2

## CAROTID PLAQUE
Genes: TMEM170A, CFDP1, EDNRA, LDLR, PIK3CG

## PSYCHOSIS PRONENESS (HYPOMANIC PERSONALITY SCALE)
Genes: CLDN10, CDKN2B, CACNA1C, TMC7, KISS1, FBXO32

## BRAIN IMAGING
Genes: UBE2D1, NXPH1, TP63, EPHA4, APOE, TOMM40

## HIP BONE SIZE
Genes: ERC2, GDF5, TBX4, SOX9, COL11A1, PLCL1, HHIP

## RESPONSE TO SSRI IN MDD OR OPENNESS
Genes: SH2D4B, PRMT6, SNX29, TUSC3, SNTG1, UTRN

## RECTAL CANCER
Genes: KLF14, NIN, ABHD12B, CDX1, PYGL

## MODIC CHANGES
Genes: ZNF184, XKR4, PTPRD, DLG2, OPRK1, MGMT

